# ZNF479 (zinc finger protein 479)

Organism: Homo sapiens
Source: ChEA3, Enrichr query co-occurrence library
Content: the 300 genes that most often appear with the factor in gene lists submitted for enrichment analysis

Co-occurring genes (297):
CXCL10, FGFR1, ZNF716, EGR1, ZNF727, NCOA3, KCNMB3, DLEC1, LRP1B, USP29, FAT3, PMEL, NBEA, PPP1R3A, AURKB, CSMD3, TUBA3C, ZNF679, MUC16, ZNF676, HYDIN, ZNF717, KMT2C, TENM2, UGT2B4,
ZNF208, CSMD1, KCNU1, DPP6, TRPM2, ROBO1, ZNF735, FMO4, TPTE, MGAT4C, ZNF99, PDE4DIP, PCLO, GABRB3, POM121L12, ZNF681, ZNF92, ZNF85, CYP21A2, DPP10, RGS18, ADGRL3, UNC13C, CFAP47, ZNF117,
LPAR1, TMEM132D, CNTNAP2, FAT1, RBFOX1, HOOK2, CNTN6, CDH18, AUTS2, DLGAP2, CNTN5, PCDHB16, PRDM9, PAEP, ZNF626, CTNNA2, CADPS2, CNTNAP5, NLRP4, PTP4A3, PLXNA4, CXCR4, CDH19, SDK1, MAGI2,
SOX11, ADAM2, CXCL8, HEPACAM2, LRRTM4, ATP10B, MYT1L, ZNF254, ANKRD30A, RELN, FRG1, DNAH11, THBS2, TRIM36, THSD7B, PTPRD, GALNTL6, TENM4, NTM, LPA, OR4C46, ZNF91, TRIM48, ZNF100, ZNF43,
SLC44A5, LHFPL3, MKI67, ZFHX3, DMD, KIF2B, EPHA3, DCC, CHD6, TMCO5A, SAA1, MUC6, CLSTN2, HMGCLL1, LGALS12, BCL11A, HCN1, TMEM132B, NLRP11, ZNF141, ERBB4, XIRP2, SPRR1B, GRID2, GP2,
NR3C2, TRIB1, ARHGAP42, ZNF138, TNR, NEBL, LRRC4C, PCK1, CD36, NRG1, MMP25, NRG3, ZNF107, SPACA7, NCKAP5, CUX2, MUC5B, SORBS2, EDNRA, TRIML1, DGKB, DNAH5, CELSR1, BAMBI, SORCS1,
ZNF804B, ZNF680, POTED, ADGRL4, LCE1C, HOOK1, CALN1, POPDC1, CCL2, MUC4, SLC22A2, ZNF492, CCN2, TCHH, VSIG2, PRAMEF12, SBDS, MBD3L1, FOXA1, FOS, PDE4D, DACH1, PCDHB2, MUC3A, NLRP8,
KHDRBS2, MACROD2, DEFB119, DPYD, COL11A1, RUNX1T1, JAKMIP1, EN2, UNC5D, AKR1B1, VCAN, MROH2B, LCE1A, ZNF267, NPAP1, OR4A47, KIF4B, OR4N4, FANCA, TTN, PTPRT, HEY1, ADAMTSL1, FZD9, MPP2,
OPCML, CPNE4, IL7R, FSHR, KCNN2, PCDHB8, IFIT2, IFIT3, ZNF493, POTEH, COL9A1, SLC5A12, DEPDC1, CACNA1A, TAS1R2, ADGRD1, CPAMD8, ADAM18, TRIML2, CD200R1, ABCA13, DNAH9, NRXN3, NRCAM, FLRT2,
NAMPT, ADAMTSL3, ZNF675, CYP2C19, ZNF536, SPATS1, ZNF519, SERPINB8, ANO3, MRTFA, DAB1, PPARGC1A, XRCC2, PEG3, SLC6A2, MKRN3, ANKRD36, COBL, MACC1, CXCL14, ISL1, ROBO2, IER3, PCDHB15, ZNF737,
ZNF578, ZNF573, ZNF595, ZFHX4, ADGRL2, PRDM16, KCNIP4, EPHA5, UGT2A3, OASL, CNTN4, DYSF, SAMD9L, TFPI2, CHRM2, CES1, MMP13, DPYSL2, LAMA2, LIN28B, OSER1, ADGRV1, CLYBL, ITGBL1, ABCB1,
SPINK5, PCDHB6, LGALSL, ZNF385B, AGBL1, ZNF253, TRIM51, OR4A15, TUBB8, TCEAL2, LIFR, ITM2C, PTPRN2, HELZ2, PLCL1, MAPRE2, PROX1, DPP4, PSMA7, JUN, TINAGL1, PDGFA
